Organism: Homo sapiens
Source: miEAA, NPInter precursor

microRNAs (2):
- hsa-mir-421
- hsa-mir-6838

microRNA set: ZNF706
